# sodium ion homeostasis

Organism: Macaca mulatta
Source: Gene Ontology annotations
Aspect: biological process
Evidence codes: IEA electronic annotation; ISS sequence or structural similarity

Any process involved in the maintenance of an internal steady state of sodium ions within an organism or cell.

Genes annotated directly (1):
- CYP4F11 (cytochrome P450 family 4 subfamily F member 11): involved in, ISS

Genes annotated directly: involved in, IEA (9):
- ATP1A1 (ATPase Na+/K+ transporting subunit alpha 1)
- CYP11B2 (cytochrome P450 family 11 subfamily B member 2)
- EDNRA (endothelin receptor type A)
- EDNRB (endothelin receptor type B)
- SCN9A (sodium voltage-gated channel alpha subunit 9)
- SCNN1A (sodium channel epithelial 1 subunit alpha)
- SCNN1B (sodium channel epithelial 1 subunit beta)
- SCNN1G (sodium channel epithelial 1 subunit gamma)
- SLC9B2 (solute carrier family 9 member B2)

Further genes annotated to more specific terms (13):
SLC9A1, ATP1A4, ATP1B1, SLC8A1, ATP1A3, ATP4B, SLC9A3, CHP1, ATP1B3, ATP4A, SCNN1D, ATP1B2, ATP12A

Identifier: GO:0055078
Parent terms: is a monoatomic cation homeostasis; is a inorganic ion homeostasis
Child terms with annotated genes: intracellular sodium ion homeostasis (17); renal sodium excretion (1)
